Organism: Homo sapiens
Source: miEAA, NPInter precursor

microRNAs (1):
- hsa-mir-451a

microRNA set: NONHSAG037086
